Organism: Mus musculus
Source: miEAA, miRTarBase mature

microRNAs (1):
mmu-miR-34a-5p

microRNA set: Gas1
